Organism: Mus musculus
Source: miEAA, GO Annotations indirect mature

microRNAs (19):
- mmu-miR-297b-5p
- mmu-miR-292a-5p
- mmu-miR-758-3p
- mmu-miR-1224-5p
- mmu-miR-1195
- mmu-miR-290a-5p
- mmu-miR-339-5p
- mmu-miR-324-3p
- mmu-miR-9-5p
- mmu-miR-706
- mmu-miR-10a-5p
- mmu-miR-205-5p
- mmu-miR-10b-5p
- mmu-miR-301b-3p
- mmu-miR-362-5p
- mmu-miR-297a-5p
- mmu-miR-297c-5p
- mmu-miR-3089-5p
- mmu-miR-3102-3p

microRNA set: mitochondrion localization (GO:0051646)
